Disease: gynecomastia
Species: Rattus norvegicus
Database: Rat Genome Database disease ontology annotations
Description: A disorder of sexual development that is characterized by enlargement or swelling of male breast tissue resulting from elevated male estrogen levels or imbalanced estrogen and testosterone levels.
Identifier: DOID:12698
Synonyms: Adolescent Gynecomastia; Male Breast Enlargement
Parent terms: is a disorder of sexual development; is a breast disease
Child terms with annotated genes: Wilson-Turner syndrome (2); aromatase excess syndrome (2); 17-beta hydroxysteroid dehydrogenase 3 deficiency (5)
Evidence codes: ISO sequence orthology

Genes annotated directly (16):
- Ar (androgen receptor): ISO from ClinVar PMID:10359561
- Arid1b (AT-rich interaction domain 1B): ISO from ClinVar PMID:17576681
- Camk2b (calcium/calmodulin-dependent protein kinase II beta): ISO from ClinVar
- Eif2s3 (eukaryotic translation initiation factor 2 subunit gamma): ISO from ClinVar PMID:25741868
- Fmr1 (fragile X messenger ribonucleoprotein 1): ISO from ClinVar PMID:25741868
- Il1rapl1 (interleukin 1 receptor accessory protein-like 1): ISO from ClinVar PMID:25741868
- Kif4a (kinesin family member 4A): ISO from ClinVar PMID:25741868
- Mecp2 (methyl CpG binding protein 2): ISO from ClinVar PMID:11007980
- Nf1 (neurofibromin 1): ISO from ClinVar PMID:10712197
- Nrxn1 (neurexin 1): ISO from ClinVar
- Pax3 (paired box 3): ISO from ClinVar PMID:1347148
- Prl (prolactin): ISO from CTD PMID:7878608
- Ryr1 (ryanodine receptor 1): ISO from ClinVar PMID:10051009
- Sh3bp2 (SH3-domain binding protein 2): ISO from ClinVar PMID:28492532
- Slc5a2 (solute carrier family 5 member 2): ISO from ClinVar PMID:14569097
- Trip12 (thyroid hormone receptor interactor 12): ISO from ClinVar

Further genes annotated to more specific terms (8):
Hsd17b4, Las1l, Col5a1, Hdac8, Cyp19a1, Hsd17b3, Brat1, Glb1
